ITGAD (Homo sapiens): relations recorded in curated interaction databases

ITGAD interacts with AHCTF1 (BioGRID) [PMID 33961781]; APP (BioGRID) [PMID 33961781]; ATP6V1H (BioGRID) [PMID 33961781]; CALHM4 (BioGRID) [PMID 33961781]; DSG4 (BioGRID) [PMID 33961781]; DUSP14 (BioGRID) [PMID 33961781]; EDEM2 (BioGRID) [PMID 33961781]; GBF1 (BioGRID) [PMID 33961781]; H2AC20 (BioGRID) [PMID 33961781]; HBD (BioGRID) [PMID 33961781]; HEPHL1 (BioGRID) [PMID 33961781]; HIGD2A (BioGRID) [PMID 33961781]; HOOK1 (BioGRID) [PMID 33961781]; HSP90B1 (BioGRID) [PMID 33961781]; HSPA5 (BioGRID) [PMID 33961781]; ICAM3 (BioGRID/HPRD) [PMID 8777714]; ITGB2 (BioGRID/HPRD) [PMID 8777714]; JAG2 (BioGRID) [PMID 33961781]; LMAN2 (BioGRID) [PMID 33961781]; LMAN2L (BioGRID) [PMID 33961781]; LRRC15 (BioGRID) [PMID 33961781]; MESD (BioGRID) [PMID 33961781]; NDUFA6 (BioGRID) [PMID 33961781]; NDUFA9 (BioGRID) [PMID 33961781]; PLCD1 (BioGRID) [PMID 33961781].
ITGAD interacts with POLD3 (BioGRID) [PMID 33961781]; PVR (BioGRID) [PMID 33961781]; RPL32 (BioGRID) [PMID 33961781]; RPTOR (BioGRID) [PMID 33961781]; RRP1B (IntAct) [PMID 19710015]; S100A3 (BioGRID) [PMID 33961781]; SGCB (BioGRID) [PMID 33961781]; SHARPIN (BioGRID) [PMID 24210817]; SLC25A19 (BioGRID) [PMID 33961781]; SLC25A6 (BioGRID) [PMID 33961781]; TBL2 (BioGRID) [PMID 33961781]; TMEM30A (BioGRID) [PMID 33961781]; TNS2 (IntAct) [PMID 31585087]; TUBA1A (BioGRID) [PMID 33961781]; TUBA1B (BioGRID) [PMID 33961781]; TUBA1C (BioGRID) [PMID 33961781]; TUBB (BioGRID) [PMID 33961781]; TUBB8 (BioGRID) [PMID 33961781]; TXNDC11 (BioGRID) [PMID 33961781]; VCAM1 (BioGRID/HPRD) [PMID 10438935]; VSIG8 (BioGRID) [PMID 33961781]; ZNG1C (BioGRID) [PMID 33961781].
ITGAD is in a complex with ITGB2 (IntAct) [PMID 12297042, 14681455, 19693543].